Organism: Homo sapiens
Source: DisGeNET, all sources
Class: Disease or Syndrome

Score 0.1 to 0.3 (19):
AVP, BAX, BCL2, BDNF, CDK5, EIF4E, EPO, FGFR1, FLT1, MTOR, G6PD, GPX1, GSK3B, IGF1, MAPT, MMP2, RPS6, SST, TP53

Score below 0.1, mostly text-mined (11):
- APOE (apolipoprotein E)
- NOTCH3 (notch receptor 3)
- APP (amyloid beta precursor protein)
- CUX1 (cut like homeobox 1)
- HP (haptoglobin)
- IL1A (interleukin 1 alpha)
- IL1B (interleukin 1 beta)
- IL6 (interleukin 6)
- NPPA (natriuretic peptide A)
- PSEN1 (presenilin 1)
- AD16 (Alzheimer disease 16)

Disease: Multi-infarct dementia
UMLS: C0011263
